Fanconi-like syndrome
Drosophila melanogaster, Alliance of Genome Resources disease annotations

A syndrome characterized by pancytopenia, immune deficiency and cutaneous malignancies.

Identifier: DOID:0090066
Parent terms: is a pancytopenia; is a primary immunodeficiency disease; is a Delayed Hypersensitivity; is a Skin Neoplasms
Evidence codes: IEA electronic annotation

Associated genes (2):
- mus312 (mutagen-sensitive 312): implicated via orthology, IEA based on Slx4 (Mmu)
- slx1 (nuclease slx1): implicated via orthology, IEA based on Slx1b (Mmu)
